Relations of Homo sapiens TRIP11 in MSigDB transcription factor motif sets, through Pathway Commons

TRIP11 has its expression controlled by AR; NR3C1; REPIN1.